Organism: Xenopus laevis
Source: Gene Ontology annotations
Aspect: molecular function
Evidence codes: IEA electronic annotation; ISS sequence or structural similarity

Genes annotated directly (5):
- flvcr2.L: enables, IEA
- slc44a1.L: enables, ISS
- slc44a2.L: enables, ISS
- slc44a4.L (solute carrier family 44 member 4 L homeolog): enables, ISS
- slc5a7.L (solute carrier family 5 (sodium/choline cotransporter), member 7 L homeolog): enables, IEA

GO term: choline transmembrane transporter activity
Enables the transfer of choline from one side of a membrane to the other. Choline (2-hydroxyethyltrimethylammonium) is an amino alcohol that occurs widely in living organisms as a constituent of certain types of phospholipids and in the neurotransmitter acetylcholine.
Identifier: GO:0015220
Synonyms: choline permease activity
Parent terms: is a transmembrane transporter activity
